Gene list: Beriberi
Species: Homo sapiens
Database: Enrichr library Rare Diseases AutoRIF Gene Lists
Set type: genes associated with a disease
Resource: https://amp.pharm.mssm.edu/geneshot/

Genes (44):
APCS, BCR, BOLL, C3, C6, CA1, CAD, CAST, CCL2, CD36, CD40, CD46, CRP, DAO, EYS, G6PD, HACL1, ITCH, KIN, KY, LAT, LUM, MAL, MARCO, MARS1,
MTOR, NGF, PIP, PNP, POLE, POMC, RAN, SACS, SLC19A2, SLC19A3, SLC25A19, SRI, STAM, TKT, TNF, TPR, TRPV3, UBC, UCP1
